GO0033158 regulation of protein import into nucleus translocation
Mus musculus, miEAA, miRWalk GO mature

microRNAs (13):
mmu-miR-291a-3p, mmu-miR-34a-5p, mmu-miR-106b-5p, mmu-miR-195a-5p, mmu-miR-9-5p, mmu-miR-302d-3p, mmu-miR-294-3p, mmu-miR-7b-5p, mmu-miR-449a-5p, mmu-miR-93-5p, mmu-miR-295-3p, mmu-miR-199a-5p, mmu-miR-291b-3p
